microRNA set: MSMO1
Species: Homo sapiens
Database: miEAA, NPInter mature

microRNAs (21):
hsa-miR-106b-3p hsa-miR-301a-3p hsa-miR-93-3p hsa-miR-20b-3p hsa-miR-17-3p hsa-miR-130b-3p hsa-miR-223-3p hsa-miR-19a-3p hsa-miR-19b-1-5p hsa-miR-519d-3p hsa-miR-526b-3p hsa-miR-4295 hsa-miR-130a-3p hsa-miR-301b-3p hsa-miR-23c hsa-miR-3666 hsa-miR-20a-3p hsa-miR-106a-3p hsa-miR-454-3p hsa-miR-23b-3p hsa-miR-23a-3p
